Compound: GW560116X
Species: Homo sapiens
Database: Probes & Drugs

Targets (9):
- ACVR2B (activin A receptor type 2B): inhibitor; biochemical pActivity 5.97
- BCR (BCR activator of RhoGEF and GTPase): inhibitor; biochemical pActivity 6.44
- EPHA1 (EPH receptor A1): inhibitor; biochemical pActivity 6.17
- GAK (cyclin G associated kinase): inhibitor; biochemical pActivity 6.19
- PTK6 (protein tyrosine kinase 6): inhibitor; biochemical pActivity 6.15
- RET (ret proto-oncogene): inhibitor; biochemical pActivity 6.24
- RIPK2 (receptor interacting serine/threonine kinase 2): inhibitor; biochemical pActivity 7.16
- RIPK3 (receptor interacting serine/threonine kinase 3): inhibitor; biochemical pActivity 5.78
- SIK2 (salt inducible kinase 2): inhibitor; biochemical pActivity 6.56
